GO term: toll-like receptor 7 signaling pathway
Species: Sus scrofa
Database: Gene Ontology annotations
Description: The series of molecular signals initiated by a ligand binding to the endolysosomal toll-like receptor 7.
Identifier: GO:0034154
Synonyms: TLR7 signaling pathway; toll-like receptor 7 signalling pathway
Parent terms: is a endolysosomal toll-like receptor signaling pathway
Aspect: biological process
Evidence codes: IBA biological aspect of ancestor; IEA electronic annotation

Genes annotated directly (5):
- TLR7 (toll like receptor 7): involved in, IBA; IEA
- UNC93B1 (unc-93 homolog B1, TLR signaling regulator): involved in, IBA; IEA
- HAVCR2 (hepatitis A virus cellular receptor 2): involved in, IBA; IEA
- SCIMP (SLP adaptor and CSK interacting membrane protein): involved in, IEA
- PIK3AP1 (phosphoinositide-3-kinase adaptor protein 1): involved in, IEA
